Organism: Homo sapiens
Source: miEAA, GO Annotations indirect mature

microRNAs (13):
hsa-miR-3681-3p, hsa-miR-1236-3p, hsa-miR-4735-5p, hsa-miR-193b-3p, hsa-miR-4648, hsa-miR-615-3p, hsa-miR-216a-3p, hsa-miR-4795-5p, hsa-miR-1302, hsa-miR-6733-3p, hsa-miR-4298, hsa-miR-128-3p, hsa-miR-191-5p

microRNA set: regulation of lysosomal protein catabolic process (GO:1905165)
